Organism: Homo sapiens
Source: miEAA, GO Annotations indirect mature

microRNAs (33):
- hsa-miR-1237-3p
- hsa-miR-1248
- hsa-miR-1255a
- hsa-miR-1255b-5p
- hsa-miR-186-5p
- hsa-miR-204-5p
- hsa-miR-211-5p
- hsa-miR-2113
- hsa-miR-335-5p
- hsa-miR-4287
- hsa-miR-4469
- hsa-miR-4641
- hsa-miR-4659a-3p
- hsa-miR-4659b-3p
- hsa-miR-4685-3p
- hsa-miR-4713-5p
- hsa-miR-500a-5p
- hsa-miR-5010-3p
- hsa-miR-5586-5p
- hsa-miR-629-3p
- hsa-miR-6512-3p
- hsa-miR-652-5p
- hsa-miR-6720-5p
- hsa-miR-6744-5p
- hsa-miR-6832-3p
- hsa-miR-6835-3p
- hsa-miR-6849-3p
- hsa-miR-6867-3p
- hsa-miR-6868-3p
- hsa-miR-6875-3p
- hsa-miR-7113-3p
- hsa-miR-758-3p
- hsa-miR-96-5p

microRNA set: D-aspartate transport (GO:0070777)
